Gene set: response to nerve growth factor
Species: Homo sapiens
Database: Harmonizome dataset GO Biological Process Annotations
Description: A process that results in a change in state or activity of a cell or an organism (in terms of movement, secretion, enzyme production, gene expression, etc.) as a result of a nerve growth factor stimulus. (Gene Ontology, GO_1990089)
Link: http://amigo.geneontology.org/amigo/term/GO:1990089
Set type: biological process
Association: gene-biological process associations from curated gene annotations
Measurement: association by literature curation

Genes (15):
- ACAP2 (ArfGAP with coiled-coil, ankyrin repeat and PH domains 2)
- BDNF (brain derived neurotrophic factor)
- CALCA (calcitonin related polypeptide alpha)
- CIB1 (calcium and integrin binding 1)
- EHD1 (EH domain containing 1)
- KIDINS220 (kinase D interacting substrate 220)
- MAGI2 (membrane associated guanylate kinase, WW and PDZ domain containing 2)
- MICALL1 (MICAL like 1)
- NTRK1 (neurotrophic receptor tyrosine kinase 1)
- NTRK2 (neurotrophic receptor tyrosine kinase 2)
- RAB35 (RAB35, member RAS oncogene family)
- RAP1A (RAP1A, member of RAS oncogene family)
- RAPGEF1 (Rap guanine nucleotide exchange factor 1)
- RAPGEF2 (Rap guanine nucleotide exchange factor 2)
- STMN2 (stathmin 2)
